# phosphatidic acid transfer activity

Organism: Drosophila melanogaster
Source: Gene Ontology annotations
Aspect: molecular function
Evidence codes: IBA biological aspect of ancestor; IDA direct assay

Removes a phosphatidic acid from a membrane or a monolayer lipid particle, transports it through the aqueous phase while protected in a hydrophobic pocket, and brings it to an acceptor membrane or lipid particle. Phosphatidic acid refers to a glycophospholipids with, in general, a saturated fatty acid bonded to carbon-1, an unsaturated fatty acid bonded to carbon-2, and a phosphate group bonded to carbon-3.

Genes annotated directly (3):
- prel (preli-like): enables, IBA
- rdgB (retinal degeneration B): enables, IDA PMID:22822086; IDA PMID:26203165
- slmo (slowmo): enables, IBA

Identifier: GO:1990050
Synonyms: intermembrane PA transfer activity; phosphatidic acid carrier activity
Parent terms: is a phospholipid transfer activity
